Lichen Planus
Homo sapiens, Harmonizome dataset HuGE Navigator Gene-Phenotype Associations

A lichen disease that is located_in skin, located_in tongue or located_in oral mucosa, which presents itself in the form of papules, lesions or rashes. The cause is not known. (Human Disease Ontology, DOID_9201)

Set type: phenotype
Association: gene-phenotype associations by automated GWAS curation
Measurement: genetic association by text-mining

Genes (10):
- CD14 (CD14 molecule)
- FGFR3 (fibroblast growth factor receptor 3)
- HLA-DQB1 (major histocompatibility complex, class II, DQ beta 1)
- HLA-DRB1 (major histocompatibility complex, class II, DR beta 1)
- HRAS (HRas proto-oncogene, GTPase)
- PIK3CA (phosphatidylinositol-4,5-bisphosphate 3-kinase catalytic subunit alpha)
- TIRAP (TIR domain containing adaptor protein)
- TLR2 (toll like receptor 2)
- TLR4 (toll like receptor 4)
- TNF (tumor necrosis factor)
